Top 500 up genes for SARS-CoV-2 infection in Mesocricetus auratus hamster lung Day 14 from GSE162208
Homo sapiens, Enrichr library COVID-19 Related Gene Sets 2021

Study: GSE162208
Set type: gene sets from coronavirus studies: infection signatures, host interactors and screen hits
Resource: https://maayanlab.cloud/covid19/

Genes (364):
AACS, AADAT, ABAT, ABCA1, ABRA, ACKR3, ACP5, ACSS1, ADAM33, ADAMTS3, ALDH1A2, ALDH3A1, ANKRD2, ANKRD61, ANO7, APLP1, APOE, ARC, ARHGAP4, ARMCX3, ARRDC3, ASAH1, ASXL3, ATF3, ATG9B,
ATP2A1, ATXN2L, BCL6B, BHLHE40, BMP1, BMP7, BNC1, BNC2, C1QL1, C1R, C4B, CA9, CACNA1E, CACNA1I, CASP14, CCDC18, CCDC77, CCNL1, CCR5, CD226, CD38, CD83, CDAN1, CDC25B, CDCA7,
CDH1, CELSR1, CELSR2, CEMIP, CFI, CHIT1, CIITA, CLCNKB, CLDN22, CLEC4G, CLK1, CLRN2, COL11A1, COL25A1, CORO7, CPAP, CPQ, CPSF7, CPXM1, CPZ, CRB2, CSPG5, CSRNP1, CTSK, CTSO,
CTSS, CYP26B1, CYP26C1, DAPK1, DCAF17, DCLK1, DPP6, DRC11L, DSCAML1, DUSP1, DUSP5, DZIP3, EDA2R, EDIL3, EFEMP1, EGR1, EGR3, ELAVL4, EPHA5, EPOP, EPS8L2, EPS8L3, ERRFI1, ESM1, ESPL1,
ESPN, ESRP2, FABP5, FAM20A, FAM222B, FAM24B, FANCA, FBLN5, FBP1, FGF9, FLNB, FLRT1, FLRT3, FN1, FNDC1, FNDC5, FOS, FOSB, FOSL2, FOXB1, FOXRED2, FUCA2, GABBR1, GABRB1, GALNT5,
GALNT7, GDPD1, GNA14, GNGT2, GPNMB, GPR101, GRAMD1C, GREB1, GRIN3A, GRM3, HAMP, HAS1, HAUS1, HEPACAM2, HES1, HK3, HLF, HLX, HMX1, HNMT, HOOK1, HPS1, IDUA, IER3, IGFBP4,
IGLL5, INPP4B, ITGA3, ITGA6, ITGAX, IVNS1ABP, IYD, JAKMIP2, JCHAIN, KCNC3, KCNE2, KCNJ15, KCNJ6, KCNK12, KCNMA1, KIF5B, KLF10, KLF2, KLF4, KLHL27, KLHL29, KLHL33, KLHL4, KLRK1, L2HGDH,
L3MBTL4, LCP2, LEFTY2, LIPH, LNX1, LPIN1, LRP2, LRRC4C, LRRN1, LRRN4, LTBP1, LTBP2, MAB21L3, MASTL, MCCC1, MEIS1, MFSD2A, MIP, MLANA, MMP11, MRAP2, MRC2, MROH2A, MS4A7, MYO7A,
NAV3, NDST3, NEIL2, NEMP1, NEURL2, NEUROD2, NGFR, NHLRC3, NID1, NINL, NLGN3, NLK, NOL11, NOL4, NOL4L, NPHS2, NR4A1, NR4A2, NR4A3, NRARP, NRP2, NTNG1, NUP214, NXF1, OLFM4,
OPRD1, PCDHA9, PDE4B, PDP2, PHF8, PKHD1L1, PLA2G4F, PLA2R1, PLCD4, PLD5, PLEKHG4, PLK2, PLK3, PLK5, PLXNB1, PODN, POLR3D, PON3, PPM1N, PRELID3A, PRPF40A, PRPSAP2, PRR15, PRTG, PTGFR,
RAB33A, RAB42, RAI1, RAPGEF4, RASSF2, RBMS3, RETSAT, RFX4, RGL3, RMDN2, ROBO4, RSAD1, S100G, S100PBP, SALL1, SALL4, SAMD3, SAMD5, SATB2, SCGN, SCN2A, SCN2B, SEC16A, SEL1L2, SEMA4G,
SFI1, SH2D6, SH2D7, SH3BP2, SHC3, SIK1, SIM2, SLC12A1, SLC24A5, SLC26A8, SLC45A4, SLC4A11, SLC6A14, SLC7A7, SLC7A8, SLC9A5, SMC4, SMPD3, SNAP91, SOX4, SP7, SPG11, SPHK2, SPOCK2, SPP1,
SPRY4, SREBF1, SRFBP1, SSX2IP, STK17B, STX19, STXBP5L, SULF1, SULT1C2, SULT2B1, SVEP1, SYNGAP1, TBC1D30, TCEAL9, TCF7L2, TCIRG1, TECTA, TEF, TENM2, TM4SF5, TMEM108, TMEM265, TMEM273, TMEM68, TMPRSS15,
TNC, TNFRSF13B, TOB1, TOPORS, TOX, TRIB1, TRIM71, TRIML1, TRPM5, TRPM6, TRRAP, TSLIG1, TSTD1, TTC38, UBR4, UGCG, UIMC1, UNC5A, UPK1B, USP29, VIL1, VRK3, WASF3, WDR86, WIPF3,
WNT6, WSB1, WT1, XCR1, XKR6, YLPM1, ZAN, ZBTB7C, ZFHX2, ZFP82, ZIC2, ZNF248, ZNF703, ZPBP2
